Organism: Mus musculus
Source: MSigDB 2026.2.Mm, Mammalian Phenotype Ontology

Members (16):
- Abtb2 (ankyrin repeat and BTB domain containing 2)
- C3 (complement component 3)
- C3ar1 (complement component 3a receptor 1)
- Cav1 (caveolin 1, caveolae protein)
- Cebpb (CCAAT/enhancer binding protein beta)
- Crem (cAMP responsive element modulator)
- Egr1 (early growth response 1)
- Fah (fumarylacetoacetate hydrolase)
- Gfer (growth factor, augmenter of liver regeneration)
- Igfbp1 (insulin-like growth factor binding protein 1)
- Il6 (interleukin 6)
- Mgat3 (mannoside acetylglucosaminyltransferase 3)
- Nme1 (NME/NM23 nucleoside diphosphate kinase 1)
- Pcsk9 (proprotein convertase subtilisin/kexin type 9)
- Slc39a14 (solute carrier family 39 (zinc transporter), member 14)
- Timp3 (tissue inhibitor of metalloproteinase 3)

Gene list: MP_IMPAIRED_LIVER_REGENERATION
decrease in the renewal, repair, and/or regrowth of liver tissue following injury or disease
Exact source: MP:0005517
